Disease: maturity-onset diabetes of the young type 13
Species: Drosophila melanogaster
Database: Alliance of Genome Resources disease annotations
Description: A maturity-onset diabetes of the young that has material basis in heterozygous mutation in the KCNJ11 gene on chromosome 11p15.
Identifier: DOID:0111110
Synonyms: MODY13; MODY type 13
Parent terms: is a maturity-onset diabetes of the young
Evidence codes: IEA electronic annotation

Associated genes (1):
- Irk1 (Inwardly rectifying potassium channel 1): implicated via orthology, IEA based on KCNJ11 (Hsa)
